GO term: enzyme inhibitor activity
Species: Gallus gallus
Database: Gene Ontology annotations
Description: A molecular function regulator that reduces a catalytic activity.
Identifier: GO:0004857
Parent terms: is a enzyme regulator activity; is a molecular function inhibitor activity
Child terms with annotated genes: GTPase inhibitor activity (3); ornithine decarboxylase inhibitor activity (2); telomerase inhibitor activity (4); cyclase inhibitor activity (5); kinase inhibitor activity (64); phosphatase inhibitor activity (33); peptidase inhibitor activity (145); peroxidase inhibitor activity (2); nitric-oxide synthase inhibitor activity (3); histone deacetylase inhibitor activity (1); lipase inhibitor activity (7); ubiquitin-protein transferase inhibitor activity (11); nuclease inhibitor activity (6); RNA polymerase inhibitor activity (5)
Aspect: molecular function
Evidence codes: IBA biological aspect of ancestor; IEA electronic annotation

Genes annotated directly (1):
- GCHFR (GTP cyclohydrolase I feedback regulator): enables, IBA; IEA

Genes annotated directly: enables, IEA (20):
- ANGPTL3 (angiopoietin like 3)
- ANGPTL4 (angiopoietin like 4)
- APBA3 (amyloid beta (A4) precursor protein-binding, family A, member 3)
- APOV1 (apovitellenin 1)
- C1QBP (complement C1q binding protein)
- CRIM1 (cysteine rich transmembrane BMP regulator 1)
- DTX3L (deltex E3 ubiquitin ligase 3L)
- ETFRF1 (electron transfer flavoprotein regulatory factor 1)
- FLCN (folliculin)
- FRY (FRY microtubule binding protein)
- GMPPA (GDP-mannose pyrophosphorylase A)
- KDM5A (lysine (K)-specific demethylase 5A)
- NOTCH1 (notch 1)
- PARP9 (poly(ADP-ribose) polymerase family member 9)
- PPIF (peptidylprolyl isomerase F)
- RECK (reversion inducing cysteine rich protein with kazal motifs)
- SCG5 (secretogranin V)
- SIRT1 (sirtuin 1)
- SPRY2 (sprouty RTK signaling antagonist 2)
- WDTC1 (WD and tetratricopeptide repeats 1)

Genes annotated directly: enables, IBA (4):
- MAPT (microtubule associated protein tau)
- PPP1R12A (protein phosphatase 1 regulatory subunit 12A)
- PPP1R12B (protein phosphatase 1 regulatory subunit 12B)
- PPP1R16B (protein phosphatase 1 regulatory subunit 16B)

Further genes annotated to more specific terms (282):
A0A8V0X8L8, A0A8V0Y5Z7, A0A8V0YBG2, A0A8V0YII4, A0A8V0YM38, A0A8V0YTE6, A0A8V0YTG5, A0A8V0YTH9, A0A8V1A9Q8, A0A8V1AJI2, A2M, A2ML1, A2ML2, A2ML3, ABCE1, ADGRV1, AGRN, AGT, AHSG, ALG3, AMBP, ANKLE2, ANKRD42, ANOS1, ANP32E,
ANXA1, ANXA2, APLP2, APOC3, APP, ARPP19, ATAD3B, ATP2B4, BIN1, BIRC6, BIRC8, BRAT1, C4, C4A, C5, CAMK2N1, CAPN2, CAST, CAV1, CD109, CDKN1A, CDKN1B, CDKN1C, CDKN2B, CEP43,
CFI, CIB1, CIP2A, CIT, COL28A1, COL6A3, COL7A1, CP, CPAMD8, CRB2, CRY2, CST3, CST7, CSTA, CSTB, CTNND1, DEPTOR, DFFA, DGKI, DNAJC3, DUSP22, DUSP3, ENSA, F1NKG5, FAF2,
FAM210A, FAM212A, FBXO43, FBXO5, FETUB, FST, FSTL1, FSTL3, FSTL4, FSTL5, FURIN, GAPDH, GLMN, GNAI1, GNAZ, GPC3, GPRC5B, GRM7, GSKIP, HEXIM1, HRG, HSP90B1, HSPA5, HSPB1, HTRA1,
HTRA2, HTRA3, HYAL2, IBTK, IGFBP7, INKA2, ITIH2, ITIH3, ITIH5, ITIH6, KAT2B, KAZALD1, KNG1, LGALS3, LMTK2, LOC100859272, LOC101749216, LOC101749502, LOC101749628, LOC101751545, LOC107049127, LOC107051508, LOC121107687, LOC121110414, LOC416696,
LOC419242, LOC424167, LOC769726, LRP6, LRRK2, LXN, MBIP, MYOZ1, NELFA, NELFE, NGF, NHERF4, NOLC1, OAZ1, OAZ2, OTUB1, OVALX, OVALY, OVOS4A, OVS4B, P20740, P85000, PABIR1, PABIR2, PAK1IP1,
PAPLN, PARK7, PARVA, PHACTR1, PHACTR2, PHACTR3, PINLYP, PINX1, PKIA, PKIB, PKIG, POT1, PPEF2, PPME1, PPP1R14C, PPP1R14D, PPP1R17, PPP1R1A, PPP1R1B, PPP1R1C, PPP1R2, PPP1R8, PPP2R5A, PPP4R4, PREX1,
PREX2, PRKAG2, PRKAR1A, PRKAR2A, PRKAR2B, PRKRIP1, PSMF1, PTPRB, PTPRC, PTTG2, QARS, R4GLT1, RACK1, RARRES1, RCAN1, RHOH, RNH1, RPL23, RPL37, RPL5, RPS20, RPS7, RPTOR, RTKN, SERPINA1,
SERPINA10, SERPINB1, SERPINB10A, SERPINB10B, SERPINB12, SERPINB2, SERPINB5, SERPINC1, SERPIND1, SERPINE2, SERPINE3, SERPINF1, SERPINF2, SERPING1, SERPINH1, SERPINI1, SH3BP5, SIMC1, SLCO1A2, SLCO1B1, SLCO1B3, SLCO1C1, SLCO2A1, SLCO2B1, SLCO3A1,
SLCO4A1, SLCO4C1, SLCO5A1, SLIT2, SMCR8, SMOC1, SMOC2, SOCS3, SORL1, SPARC, SPARCL1, SPIA3, SPIA4, SPIA5, SPIA9, SPINK2, SPINK4, SPINK5, SPINK7, SPINT1, SPINT4, SPOCK1, SPOCK2, SPOCK3, SPRED1,
SPRY1, SPRY3, SPRY4, STYX, SUPT4H1, SUPT5H, TEN1, TESC, TF, TFPI, TFPI2, THBS1, TIMP2, TIMP3, TIMP4, TINAGL1, TIPRL, TMBIM6, TMEFF1, TMEFF2, TNKS, TRIB1, UBE3D, UMODL1, URI1,
USP14, UVSSA, WFDC1, WFDC2, WFIKKN1, WFIKKN2, YWHAB
